# U-box ubiquitin ligases (E3-UBOX)

Organism: Drosophila melanogaster
Source: FlyBase gene groups

Members (7):
- CG2218 (uncharacterized protein)
- CG6179 (uncharacterized protein)
- CG7747 (uncharacterized protein)
- Prp19 (Pre-RNA processing factor 19)
- STUB1 (STIP1 homology and U-box containing protein 1)
- Ube4A (Ubiquitination factor E4A)
- Ube4B (Ubiquitination factor E4B)

Identifier: FBgg0000203
Parent terms: subgroup of Ring domain e3 ubiquitin ligases (E3-RING)
